ethanolamine metabolic process
Gallus gallus, Gene Ontology annotations

The chemical reactions and pathways involving ethanolamine (2-aminoethanol), an important water-soluble base of phospholipid (phosphatidylethanolamine).

Identifier: GO:0006580
Synonyms: ethanolamine metabolism
Parent terms: is a amine metabolic process; is a primary alcohol metabolic process
Aspect: biological process
Evidence codes: IBA biological aspect of ancestor; IEA electronic annotation

Genes annotated directly (2):
- GDE1 (glycerophosphodiester phosphodiesterase 1): involved in, IBA; IEA
- ALPL (alkaline phosphatase, biomineralization associated): involved in, IEA
